# 1-phosphatidyl-1D-myo-inositol 3,5-bisphosphate metabolic process (GO:1903100)

Organism: Homo sapiens
Source: miEAA, GO Annotations indirect mature

microRNAs (16):
hsa-miR-4267 hsa-miR-7977 hsa-miR-1184 hsa-miR-324-3p hsa-miR-508-3p hsa-miR-1304-3p hsa-miR-328-3p hsa-miR-509-3-5p hsa-miR-6890-3p hsa-miR-509-5p hsa-miR-744-5p hsa-miR-7156-3p hsa-miR-100-5p hsa-miR-4418 hsa-miR-26a-5p hsa-miR-376a-3p
